TG(15:0/22:6(4Z,7Z,10Z,13Z,16Z,19Z)/20:3n6)
Homo sapiens, Harmonizome dataset HMDB Metabolites of Enzymes

Link: http://www.hmdb.ca/metabolites/HMDB43789
Set type: metabolite
Association: protein-metabolite associations by manual literature curation
Measurement: association by literature curation

Genes (34):
CD36, DGAT1, PNLIPRP2, CETP, LPL, APOC3, APOB, CPT2, P4HB, MTTP, LIPA, LIPG, MOGAT2, APOA1, DGAT2, PNLIPRP1, CES1, SLC27A1, PNPLA4, PLB1, APOE, MOGAT1, CPT1B, LIPF, APOA5,
PNLIP, LIPC, CEL, PNPLA3, MGLL, LIPE, APOA4, CPT1A, MOGAT3
